# polysensory temporal cortex (area 22p)

Organism: Homo sapiens
Source: Harmonizome dataset Allen Brain Atlas Prenatal Human Brain Tissue Gene Expression Profiles
Set type: tissue
Association: gene-tissue associations by differential expression of gene across tissues
Measurement: gene expression by microarray

High expression (1640):
IL25, TRABD2A, GFRAL, SLC31A2, LCN2, FBXO31, PELO, POTED, LOC338667, GARIN1A, TENT5B, PHLPP2, LOC284912, PODXL2, ZNF445, TIMM50, SNX32, DHDDS, KBTBD4, ZNF81, KRTAP23-1, C1QL4, NEU2, RNF32-DT, NANOGNB,
CXCL17, GATA4, TRAPPC4, BRPF1, FAHD1, CRSP8P, MED27, ZNF75A, ATIC, SLC9A2, XRCC6P5, LOC100418883, PPID, LCE3B, CEP104, LINC03042, RAB11B, LOXL3, ANAPC5, GJA10, MPZL1, LINGO4, PKP1, LOC100130093, ZNF343,
BYSL, SUPT16H, PRLHR, TSPO, ACTBL2, MRM3, FOXP4, PNO1, DPP6, CPTP, LPAL2, LRSAM1, ITPA, TBCC, MLX, FAAP20, TRIM46, ACTG1P4, TMEM150C, MED15, MAGEB16, IYD, ZNF142, ARPC3P3, MYD88,
HTRA2, LRRC74BNL, ELP3, RNASE7, MPI, TRUB2, MYO7B, PLA2G2A, TUBA3E, MCOLN1, CACNG1, CTBP1-DT, HSD17B7, GMPPB, TAS2R5, MACROD1, KRT79, LRRC14, LINC03122, IAPP, RNASEK, ZNF671, ZBTB7B, METTL17, PQBP1,
SNX20, C1QTNF8, APOA1, VPS28, IL38, UCK2, HDAC3, VPS33A, ENTR1, BEND3P3, QTRT1, SERPINA10, DAB1, PNMA1, ING4, R3HDML, YARS1, SSBP3, CKM, VMA12, KREMEN2, DAPK3, PITRM1, TBCB, KRTAP4-12,
DDX31, TNNT2, EIF3D, AMDHD2, FLG, LOC100294391, POFUT1, CLLU1-AS1, VESTAR, NLRC3, HCRTR1, ZFAND5, LOC643085, TBC1D7, ESS2, SLC2A6, CAMKK1, LIPH, PPP1R15B, AKAP4, CAMKV, STIP1, APBB3, SIGLEC9, CXorf65,
UBOX5, TRAPPC3, ADD2, MYOD1, FARSB, RANBP6, LILRA4, CYTIP, LHX3, TMCO6, ZNHIT2, LINC01002, NUB1, OTC, ENTR1P2, CANT1, MAD2L1BP, DOK5, KLHDC7B, ATRN, PCNX4, DCTN5, GAS6, SHLD1, AHSA1,
MED22, ABCC1, BEX2, PARVG, H6PD, LRRC3, OR1S2, MRPL16, CBLB, CEP76, EIF2S3, HAGLR, ATP4A, RNF126, IDI2, TGM5, LY6G6E, PRAME, XYLB, MMEL1, GPSM1, FOXN1, ACAD8, USP19, VCAN,
TRPC4AP, IBTK, PPIA, ADPRS, TMEM186, UBE2DNL, CSK, VPS33B, SLC26A1, TEX29, E4F1, RAPGEF1, PMM1, FAM171A2, FBXO6, TUBAP2, SNAPC5, ADAT3, SRSF5, AIMP2, MYL2, PINX1, OR5A2, PISD, EMC8,
COMMD7, TNPO3, ZSWIM5, GHRHR, SAP30BP, MTMR14, DIXDC1, MAP3K12, MASP2, LRRC61, STMN4, ATP6V1B2, KIAA1614, LOC440570, NTHL1, NAGPA, FAM131B, MYO1D, PNPLA6, LOC100130700, KCTD21, LOC100129138, TNFAIP1, ANKRD18DP, SLC41A3,
FN3KRP, CIAPIN1, POLR2J2, BLVRA, SEC61A1, PDCD1, ARHGDIA, TGIF2LX, EXO5, GPX2, TUT1, VSTM2B, SSU72P1, KRTAP10-7, TCL6, CEBPE, TMEM239, INHBE, SLC25A38, BCS1L, CHN2, UBE2H, CDSN, YWHAG, SPTBN2,
MYO18A, MIR4453HG, SNX19, RUVBL1, FSCN1, SEMA4C, ACTN2, HECTD3, SRP68, LOC100130856, SEPHS2, TOLLIP, FAM219A, SUFU, AIRIM, MRPS7, PHF20, CABP2, XDH, MAFG-AS1, PVT1, ZGPAT, ZNF549, CABP5, TCN1,
SOX18, INSYN2B, MKRN2, DNAJC14, ASTL, TBC1D10A, ZNF571, DPH2, PRKAB1, RBM19, GPR25, PMVK, PCDH11X, SNAPC4, RAB25, MRPL10, KANK2, OR8K1, ASB10, OXA1L, NOB1, DDX28, RAB33A, MOGS, ACP2,
OAS2, NIT1, DMWD, CDC123, PHTF2, FKBP4, TEX12, SAE1, PGC, FERMT2, ARL14, TEPSIN, CTPS1, HDGFL1, INPP5K, RASL11B, EXOC2, SNUPN, NMRAL1, CYBC1, OSBPL2, LMBR1L, INSC, NICN1, LOC440461,
ATP6V1E1, PTGES2, SS18L1, SEPTIN5, MRPL49, CDK3, FTCDNL1, FEM1A, SLAMF9, DEFB128, PLXNA4, STX18, MCMDC2, FABP7, KIF3C, TNR, PRLH, MGC39545, CYRIA, NEIL1, ACTRT2, SLC25A11, EXOSC5, SNAP29, ABCF2,
NKX2-6, LINC03040, GTF3C2, C1orf216, PHF23, TUBAL3, ABCC5, LY9, SMPDL3A, ADGRE2, PAOX, PSMD13, OR51F1, CDK5, ZSWIM8, NFIL3, TRMT61A, CGB5, B4GALT3, CDK5RAP1, EIF2B1, PUS7, WDR46, RMC1, DNAJC17,
INA, TRAP1, EIF4A1P4, TINAGL1, GPS1, LCE2A, VWA7, HDHD3, TDRP, PRPSAP2, RFPL3S, HDHD5, OR5F1, VPS8, ADARB1, ACTR1B, BCL2, MPHOSPH6, APOC4, AKR1B10P1, DEDD2, CHKB, H2BW2, GMNC, MUSK,
LRWD1, BARX1, OR10A5, FOXR1, PRKG2, AAR2, ELAC2, TAT, CCDC28B, GPR35, KCNK7, CHST11, RNF113B, NELFB, THAP7-AS1, MAP2K7, BCKDK, ARF1, FOXA3, CRELD1, ACTN3, TUBA1A, GTF2H1, EWSR1, EXOC3,
SSBP2, RNF25, HOXD13, ERVV-1, SHTN1, ADAT1, ALG9, SH2D7, LUC7L, GJA5, IGKV1D-8, YKT6, DDX39B, AP1S1, PLA2G4C, PIP4P1, KAT8, POLR3C, GNAT2, PRM2, B3GAT1-DT, COG5, LINC00598, KRT7, DCST1,
VAPB, KLK9, CASZ1, FOXJ3, WDR45, IFNGR2, ENDOG, CSRNP2, ZNF747, ZDHHC24, RSPH6A, CD1E, KCNJ11, C1orf159, LOC148709, GET3, LASP1, AZIN1, VPS72, C3orf80, NAT9, ZNF18, MARCHF10, AKR1A1, IDH3B,
KLHL4, SPDYE2B, MED8, TBC1D30, GJB1, CCDC120, C6orf15, PRSS48, NSUN4, AP1M1, F8, SDHAP1, CCDC51, CCDC42, GIPR, CLPSL1, METTL2A, TRIM11, POLL, PPIEL, FARSA, AVL9, ZNF782, ATP2B2, LOC643630,
VPS16, CNOT9, OR51M1, TMEM203, LOC642661, LINC00543, COQ6, GPAA1, WARS1, TTC24, ADCY3, UNC13D, ABCA4, C9orf43, LOC644794, PDK1, CDC16, SEC22B, TBC1D8, VPS37C, INTS5, FDXACB1, LINC00663, A4GNT, LRIT1,
SP2, VMAC, HMG20A, B3GALT2, OR5AC2, SRF, MRPS2, SCRT2, VPREB3, BICRA, KHK, SPACA1, GDF7, KDM1A, ATG4B, PIP4K2A, FAM110D, KHDC1L, HMHB1, TRPV6, OR6C75, ELOF1, PATL1, SNHG15, BCDIN3D,
ARMCX6, PANX3, SPATA9, KYNU, GPD1L, SERPINI1, LOC100287049, PSMD3, TMEM50A, SEC23B, TOMM40, NLGN3, LINC01559, EPS8L3, LOC391334, APBA3, VIPAS39, FAM50B, SERBP1, RHCG, SPRR4, ANO7, MINK1, FEZ1, PRICKLE4,
D2HGDH, WDR48, JAGN1, GJB3, ORMDL3, WDR20, ANKH, PRPF40B, ELL, PREB, STMN1, KLK12, MYRF-AS1, IMP3, POR, RNF5, CIB4, CPSF7, ZNF519, CENPBD1P, GTF2H4, AARS2, SNRNP35, LOC727916, MUC5AC,
CBY3, DHX35, SLC4A5, SIN3B, MYH4, KLF7, GRID1, RAB23, PLEKHN1, REG4, TTTY6B, TTLL8, MICU1, SDHAF2, SDF2, SMARCD2, NREP, SIGIRR, SIRT7, VPS11, FLJ20518, EIF2AK1, COL6A5, PRSS8, TTTY21,
XPO5, NBPF7P, SRGAP2C, EIF4H, GPR12, LOC728175, TXNL4B, NLRP11, CDK5R1, CCT3, TUBA3C, HM13, CHMP7, CPA6, C12orf43, GNB1, LOC401357, GSTA4, KYAT1, SMPD1, LOC554207, FRMD8, OVCH2, OR10K2, ATF5,
KBTBD13, GPR19, PRMT2, PDXDC1, FAM120B, RBFA, TRAPPC14, DALRD3, OXSR1, LINC00319, CYP4B1, MBD1, C2CD4B, RSU1, ANKRD37, UBE2J2, SMR3B, SLFN14, NXF3, ZNF354C, PRSS50, GPKOW, CPN2, ATP6V0D1, UBL4A,
LRRC15, CFAP97D1, OR7G2, YDJC, NSUN6, NPC1, CYP2B6, SLC35F6, XRN2, SLC34A3, UBE2G1, SEPTIN4, ZSCAN2, ANKRD34B, NUP42, CSTPP1, POLR1C, GEMIN4, RND1, PRH2, SERPINE2, OCEL1, ACSL1, PCDHB7, MIR205HG,
LRRC26, NOMO2, GSDMB, ERCC3, KY, PGD, SIRT4, ATAD3C, EIF4A1, NOP2, XRCC6, HPD, RNASE9, UBE2Q1, LINC00574, ANKZF1, LONP1, FTSJ1, NUP62, CDH26, TUBB2B, ZMYND19, MIOX, KLF8, OLMALINC,
SIRT6, GAS2L2, DHX30, RBM4, ARPC4, LOC286359, HARBI1, PRSS36, OR52N5, PPT2, NUCB1, CNRIP1, CD2BP2, PPM1G, ZNF252P-AS1, TBP, MED25, ACR, ALKBH4, PCDH1, ADISSP, RAP2A, GFOD2, ZNF710, EIF2B5,
C19orf25, RPUSD1, CLASP1, BZW1, TTLL1, MAPRE2, POLR2G, DLGAP2, OR2T34, ZNF207, DCHS2, IVL, LOC344967, EIF1AD, PANK4, TRIM77, MOB3A, SH3BP2, USP2, PIGW, UVSSA, SPANXN4, DTD2, GKN2, MRPS11,
OSGEPL1, MRPS27, STRIP1, MTX1, BRF2, CYB5R5, REXO4, NUDT4, PPP1R15A, CFAP20, IFITM5, MRRF, TRAPPC12, ADAMTS20, NDST2, PIGC, PPIAP26, ZMYM3, TAS2R39, LINC00652, MVK, TOP6BL, TOP3B, OR5K4, OR1I1,
DKKL1, GNAO1-AS1, PRMT5, EDC4, CCNQ, PAFAH1B2, DGKQ, SEC22C, MRPL44, XIRP2, BRME1, RNF123, MTCH1, SPSB3, EIF2B2, BTNL8, STATH, OCSTAMP, STYXL1, TEX264, NDUFS2, TINAG, NFIC, SNRPB2, MIR646HG,
STXBP1, LOC100132319, KRT8P41, NUTM2F, POLG2, ZNF621, SLC45A3, INTS15, ZNF32, NDUFAF2, DDHD1, COG3, FCN3, PLPPR5, KLRK1, TAS2R20, PATE3, PTOV1, KPNA1, CKAP5, ARMC6, PGBD3, NHSL3, TSG101, CDK20,
ATF4, TESK2, COG4, P2RY10, AAMP, OR52R1, KCND1, RNF113A, PARD6G, DBNL, FHL3, FAM32A, PNPLA7, MPND, LOC100287015, GRHL1, TECTA, MRPS34, LOC390760, PGS1, FAR2P1, ILF2, GPAT4, CAP1, LOC100289350,
SMDT1, POM121L8P, RAD50, ZNF214, SULT1B1, SLC25A22, LOC646670, IL34, C1QBP, NAP1L4, SDHA, PI3, SEMA3G, SERPINC1, PELI2, OSTN, ATP13A1, KIAA0513, PCYT2, PROK1, BAIAP2-DT, MTCH2, ELMOD3, SRA1, EHMT2,
PMPCA, OR2V2, METTL3, ACTR1A, MSANTD2, NR5A1, PWP1, ACTL6B, LINC01548, KIAA0087, OTOA, PRKAA1, C8orf82, JMJD7, OR2F1, SLBP, ATAT1, FAM151A, MRGPRD, STUB1, CABYR, CYP2W1, TNF, MSMO1, EPC1,
PPIL2, MAP6D1, MYRFL, RAB29, LOC100129034, TWF2, PKDCC, MC5R, BPNT1, HOXB9, CYP1A1, MARCKSL1, EFTUD2, ZFYVE19, ALOX12B, NFKBIL1, ST8SIA6, PLEKHG2, ZNF33A, PRB1, USP10, DANCR, LIG3, HOXA6, LOC220077,
SCD, HOXC6, UCKL1, DOHH, TRAPPC11, TRAPPC9, AOC3, USP17L25, PSCA, NOCT, SLC27A3, SLC1A4, NR2C2AP, AFG3L1P, KRTAP2-3, PDCD2L, TTLL10, INTS9, PTP4A1, BCAP29, KRTAP10-2, ACP7, OR2H2, FLT4, GEMIN7,
CLCF1, DTX4, DNASE1, FPR2, LINC02870, INPP5B, SLC39A3, RANBP9, OR1D4, ARFRP1, GPR31, WT1-AS, BRD9, POLR3D, CORO1B, ADAMTS10, DPP3, REEP6, GRM2, RCVRN, BSPH1, MPV17L, SAV1, SLC38A10, TBXAS1,
LEO1, ARHGAP1, SIGLEC5, SCNN1B, NHP2, SLC38A2, PBOV1, LINC01556, TAB2, SLC24A5, GPR171, CAMSAP3, NSDHL, PORCN, KDM1B, DNAL4, ZPR1, CDC34, DNAH3, BBC3, RALY, ZBTB11-AS1, NIPA2, CCN5, TUBBP6,
KLK14, BRD4, LINC01126, TMEM11, PES1, TIPE1, SLX9P1, SESTD1, SBF2, SLC51A, SARS1, CDIPT, OR2B11, GPATCH2L, NOP56P2, PYGO1, CTDNEP1, TSPAN14, ZNFX1, SLC10A3, SAT2, LRRC4B, DTNB, C22orf31, OIT3,
PYM1, TTLL11, ALAS1, LOC439951, ZNF663P, GIT1, FHL1, LINC00999, FAAP24, DDX19A, RBBP8NL, PHETA1, PNMA2, DMAP1, CRMP1, RAC1, RCC1, AMPD2, TIMM29, IMPDH2, BATF2, PCBP1, EIF3IP1, SGCA, OSBPL7,
RXRB, EBP, ANAPC2, LIN7C, DCLRE1B, GPR119, KRT78, PCID2, VPS9D1, FLJ23867, DYTN, OTUB1, TSEN2, SLC4A2, SCFD2, ADRM1, ITGA3, IRF4, SLC75A1, CHCHD4, ZNF70, NDRG3, RNPEP, ABCD2, CYB5B,
NPVF, ADAMTS17, CCDC70, RETREG3, MCUR1, BCR, SLC23A3, SHISA5, WBP11P1, EXD2, XTBD1, FBXW8, TRAFD1, NDUFA10, PPP1R21, INPP4A, SIRPG, DHX38, CTSE, KCNG4, CABLES2, KRTAP12-1, MAST1, KRT17, PCGF3,
MTMR7, ALPI, CYP2F1, NHSL1, PJA1, NKAIN2, KRTAP22-1, CNTFR-AS1, ZSCAN20, LOC100131482, TALDO1, LOC100130100, GNB5, SIRAL1, MPG, LOC388955, LRRC37A6P, KCNH2, GORAB, RIC8A, RNF40, LPL, SLX4, MAP1LC3BP1, MATCAP2,
CYP24A1, ZFP14, PI4KB, INCA1, TUBB7P, LEFTY1, LINC00052, FJX1, FADD, ZNF589, CPSF4L, GNAI1, KIR2DL1, RABEP2, DNM3, STARD4, VPS52, KCNK9, MRGPRG-AS1, TNS4, SOSTDC1, CCDC12, CSTA, MLXIP, PEX5,
CYTH2, YJU2, C8orf33, OVCA2, TANGO2, TMEM51-AS1, POP7, KAAG1, KRTAP4-6, PAK2, TUBGCP2, AATF, DPT, GNRH2, LINC00896, SLC25A51, ZCCHC8, INO80E, GPN2, TXNDC15, TEX46, EEF1G, ADCK5, ZC3H18, AP3S2,
ADD1, DEFB115, ONECUT3, MAGEB4, SLC17A4, UTS2R, PPFIA3, PITHD1, ING2, CYP2B7P, PPBPP1, H2BW4P, SHARPIN, ANAPC1P1, KCNV1, SF3B1, VTA1, NARF, TAGLN3, NEURL1B, CNNM2, LOC646513, CTU2, USHBP1, YIF1A,
DUSP7, CHST15, VPS26B, LOC400684, NCBP2AS2, CDH24, C11orf71, WDR73, RAB3GAP1, GPR21, ACTR3BP2, LOC100128775, LVRN, LOXHD1, PEPD, TLE3, LOC387820, SLC5A10, NEURL2, FUT5, SSX2B, PUS1, GPR15LG, PRR13P3, RAE1,
ATRIP, WDR25, LOC646719, TSSC4, ASB8, ISCU, FARP2, LGALS8-AS1, TMEM102, CTXN1, BMP8B, ACVR1B, SLC35C1, NAGK, BHLHA15, ZNF408, TTLL12, YPEL3, TNRC18, NFYC, PEX5L, CNKSR2, SPANXB1, NXPE1, OPA3,
MLYCD, SPG7, EGLN2, NDUFAF3, YARS2, MIIP, TCF21, RNPS1, LPAR2, GAS8-AS1, TMED3, CRCP, PPIL1, TNKS, RUVBL2, SMIM12, ZNF182, MANSC1, OR8H2, C11orf68, LOC100130331, ZKSCAN8, TYRO3, FMN1, NPAS2,
CCL21, NKPD1, TRIM72, SPACA7, CLCN1, SCGB1C1, CUEDC2, WFDC10A, ZNF460, ADGRG2, EIF4EBP1, BUD31, SLC27A1, TSHB, GRK2, FGG, TMEM222, GOLGA6L1, CR2, DCTPP1, MEIG1, SCUBE1, KLRG1, DORIP1, MTF1,
PALD1, OR4K1, DOK3, CHLSN, LINC00474, BCL6, RBM38, FLAD1, NEO1, RNF19B, KRT74, LOC392352, EIF4A3, CLP1, OR4C15, RHCE, NTNG2, SNRNP40, COA4, BCL7A, KLHL35, DUSP2, ABCA3, DACT1, LOC441455,
EXOSC1, ADCY6, SPIRE2, SLC30A5, PPP1CA, LRFN1, GOT2, PRDX3, SEMG2, SUPV3L1, INTS10, THAP3, HGFAC, F8A1, SKI, MYL10, DDX41, SMG9, LINC02145, BTBD6, USP11, AMER3, KISS1R, LYSMD1, RPL15,
RXFP3, NKAIN1, TTC4, PRG3, PRPSAP1, USP27X-DT, CIAO3, TADA2B, POTEM, C4orf36, SEMA4A, LACTB, SCGB1A1, CPO, LY6G5B, RBCK1, SLC30A10, TREH, CHMP6, DUX4L3, SLMAP, GCDH, TUT4, PRMT1, B4GALT7,
USP22, DDX20, PAFAH1B3, DCHS1, RASA3, ASB16, DAZAP2, SKIL, PEF1, ELMO2, DYM, LINC00421, SYN1, PLCB2, PRKACB, PANK2, RAD51D, LINC00479, YEATS2, GRIK5, NOA1, ZNF814, YIPF3, KCNJ4, KLHL32,
REC8, LRRC74B, LINC00545, PGK1, ARMH3, ZNF79, SLC6A5, CNKSR1, LRRC2, RAB1B, PAQR7, PDAP1, FOXI3, CHFR, VARS1, HAAO, EML1, EFL1, ELOVL6, MRTFA, SBK2, PP14571, KLHL14, MIR137HG, DDX49,
MBD3L3, PACSIN2, ATP6V0E2, ERI3, SDR39U1, FASTKD5, DPH7, FLJ34521, TTC9C, LBH, MAP7D1, QRICH1, AREG, MIEN1, RTN1, ARFGAP2, ACER2, MEP1A, LLGL2, PPP1R11, TMPRSS6, MRPS12, RSL1D1, NAGLU, PGAM1P8,
GAS2L1P2, PIGQ, SAMM50, PNKP, ABHD16B, UCN3, QSOX1, SENP5, PFKM, EGR3, SNAP47, KDM2B, LOC440292, ARMC7, CYP2A13, CACNA1I, NUBP2, EDRF1, COPZ1, CCDC9, NOL7, TLX1, MT4, LINC00588, YJU2B,
TUBA3D, C16orf78, TRNAU1AP, NOL9, BABAM1, RHOV, GRIP1, ZBTB3, TRIB3, BTBD16, OR1G1, ESRRA, ARHGAP33, DECR2, DISP2, DEFB123, MAP10, SLED1, LCN1, KAT14, SLC39A14, LOC389199, TP53BP1, BUD23, CSHL1,
POTEKP, CYP2E1, PRAMEF12, MRPS23, TAS2R40, ST6GALNAC4, MED16, CPSF2, MAEA, COX8C, MMAA, OBSCN-AS1, CRB2, LINC00593, AKR7A2P1, NOMO1, GPR150, RPL7L1, EIF4E, ZBTB34, NDUFS3, LOC728743, PTGES2-DT, ZC3H11D, SCNM1,
CFAP65, ZBTB7C, FAIM2, CASR, PCDHB10, TMT1B, PEX16, LINC01144, SPRYD3, FDFT1, HCG27, PRPF3, OR52H1, DCTN3, TMED9, PLA2G12B, CNFN, DOLK, PDE6D, ZFAND2B, SLC35B4, HCN1, CORO1A, TSC1, GPN1,
PAX1, WDR33, SETD5, MEFV, LOC554174, FBXL19-AS1, AKR1C4, VWA3A, TP53TG3, TRIM16, BLOC1S4, OR6K6, CBX7, ESPNL, HNF4A, NPSR1, FUCA1, SLC25A26, LETM1, NOVA2, CTRC, PPP3CC, KRTAP2-4, GABARAPL2, IFNAR1,
LINC00242, FOXB1, THNSL1, DCTN2, HMX3, LINC00482, MANBAL, COG1, FLRT2, STK31, MSL3, TAFA1, COTL1, PPIE, L3MBTL2
